Organism: Caenorhabditis elegans
Source: TFLink, small- and large-scale evidence

Targets (3):
mrps-28, ears-2, twk-5

Transcription factor: pha-2 (Homeobox protein HEX homolog pha-2)
